# SGK3

Organism: Homo sapiens
Source: Harmonizome dataset PhosphoSitePlus Substrates of Kinases
Set type: kinase
Association: substrate-kinase associations from low-throughput or high-throughput phosphoproteomics data
Measurement: association by data aggregation

serum/glucocorticoid regulated kinase family, member 3. This gene is a member of the Ser/Thr protein kinase family and encodes a phosphoprotein with a PX (phox homology) domain. The protein phosphorylates several target proteins and has a role in neutral amino acid transport and activation of potassium and chloride channels. Alternate transcriptional splice variants, encoding different isoforms, have been characterized. [provided by RefSeq, Jul 2008] (NCBI Entrez Gene Database, 23678)

Genes (2):
FLII, ITCH

Link: http://www.ncbi.nlm.nih.gov/gene/23678
